GO term: K48-linked deubiquitinase activity
Species: Danio rerio
Database: Gene Ontology annotations
Description: Hydrolysis of a ubiquitin unit from a ubiquitinated protein linked via the Lys48 residue of ubiquitin.
Identifier: GO:1990380
Synonyms: K48-specific deubiquitinase activity; K48-specific deubiquitinating activity; Lys48-specific deubiquitinase activity
Parent terms: is a deubiquitinase activity
Aspect: molecular function
Evidence codes: IBA biological aspect of ancestor; IEA electronic annotation

Genes annotated directly (1):
- mindy4b (MINDY family member 4B): enables, IEA

Genes annotated directly: enables, IEA; IBA (4):
mindy1 mindy2 mindy3 mindy4
